# SCF ubiquitin ligase complex

Organism: Rattus norvegicus
Source: Gene Ontology annotations
Aspect: cellular component
Evidence codes: IBA biological aspect of ancestor; IDA direct assay; IEA electronic annotation; ISO sequence orthology; ISS sequence or structural similarity

A ubiquitin ligase complex in which a cullin from the Cul1 subfamily and a RING domain protein form the catalytic core; substrate specificity is conferred by a Skp1 adaptor and an F-box protein. SCF complexes are involved in targeting proteins for degradation by the proteasome. The best characterized complexes are those from yeast and mammals (with core subunits named Cdc53/Cul1, Rbx1/Hrt1/Roc1).

Genes annotated directly (17):
- Fbxo3 (F-box protein 3): part of, ISS; IEA; ISO
- Fbxo9 (f-box protein 9): part of, ISS; IBA; ISO
- Fbxo31 (F-box protein 31): part of, ISS; IBA; ISO
- Fbxl6 (F-box and leucine-rich repeat protein 6): part of, IEA
- Fbxl15 (F-box and leucine-rich repeat protein 15): part of, ISS; IBA; IEA; ISO
- Fbxo25 (F-box protein 25): part of, ISS; IBA; ISO
- Fbxl22 (F-box and leucine-rich repeat protein 22): part of, IDA PMID:22972877; IBA
- Fbxo46 (F-box protein 46): part of, ISS; ISO
- Skp1 (S-phase kinase-associated protein 1): part of, ISS; ISO
- Fbxo17 (F-box protein 17): part of, ISS; IBA; IEA; ISO
- AABR07002848.1: part of, IEA
- Fbxw5 (F-box and WD repeat domain containing 5): part of, IEA; ISS; ISO
- Fbxo6 (F-box protein 6): part of, ISS; IBA; IEA; ISO
- Fbxo48 (F-box protein 48): part of, IEA
- Trim21 (tripartite motif-containing 21): colocalizes with, IEA | part of, ISO
- Ccnf (cyclin F): part of, ISS; ISO
- Fbxw7 (F-box and WD repeat domain containing 7): part of, ISS; IEA; ISO

Genes annotated directly: part of, IBA; ISO (4):
Cacybp, Fbxo15, Fbxl21, Fbxo32

Genes annotated directly: part of, ISO (10):
- Fbxl19 (F-box and leucine-rich repeat protein 19)
- Fbxw8 (F-box and WD repeat domain containing 8)
- Fbxo11 (F-box protein 11)
- Pnkp (polynucleotide kinase 3'-phosphatase)
- Kdm2b (lysine demethylase 2B)
- Fbh1 (F-box DNA helicase 1)
- Fbxl3 (F-box and leucine-rich repeat protein 3)
- Fbxl5 (F-box and leucine-rich repeat protein 5)
- Fbxl17 (F-box and leucine-rich repeat protein 17)
- Arih1 (ariadne RBR E3 ubiquitin protein ligase 1)

Genes annotated directly: part of, IBA (19):
Cul5 Cks2l1 Spsb2 Tmem183a Fbxl20 Nccrp1 Spsb4 Fbxo42 Fbxo22 Fbxl4 Fbxo45 Amn1 LOC120102505 Fbxo39 Lrrc29 Cks1l Fbxl16 Dmac2 Fbxw4

Genes annotated directly: part of, IEA; ISO (9):
Usp47, Siah1, Fbxo24, Rbx1, Skp2, Fbxo7, Fbxo27, Fbxo2, Btrc

Genes annotated directly: part of, IBA; IEA; ISO (6):
- Cul1 (cullin 1)
- Fbxl2 (F-box and leucine-rich repeat protein 2)
- Fbxl7 (F-box and leucine-rich repeat protein 7)
- Fbxo4 (F-box protein 4)
- Fbxo44 (F-box protein 44)
- Fbxw11 (F-box and WD repeat domain containing 11)

Shown not to apply (2):
- Fbxo45 : part of, ISO
- Prkn (parkin RBR E3 ubiquitin protein ligase): part of, ISO

Identifier: GO:0019005
Synonyms: CDL1 complex; CRL1 complex; Cul1-RING ubiquitin ligase complex; cullin-RING ligase 1; SCF complex; Skp1/Cul1/F-box protein complex
Parent terms: is a cullin-RING ubiquitin ligase complex
